Organism: Homo sapiens
Source: miEAA, miRWalk GO mature

microRNAs (46):
hsa-let-7a-5p, hsa-let-7b-5p, hsa-miR-103a-3p, hsa-miR-106a-5p, hsa-miR-106b-5p, hsa-miR-10a-5p, hsa-miR-10b-5p, hsa-miR-125a-5p, hsa-miR-125b-5p, hsa-miR-126-3p, hsa-miR-128-3p, hsa-miR-1295a, hsa-miR-130b-3p, hsa-miR-148b-3p, hsa-miR-149-3p, hsa-miR-149-5p, hsa-miR-16-5p, hsa-miR-17-5p, hsa-miR-181a-5p, hsa-miR-181b-5p, hsa-miR-18a-3p, hsa-miR-193b-3p, hsa-miR-205-5p, hsa-miR-20a-5p, hsa-miR-21-5p,
hsa-miR-223-3p, hsa-miR-23b-3p, hsa-miR-24-3p, hsa-miR-30a-5p, hsa-mir-31, hsa-miR-330-3p, hsa-miR-331-3p, hsa-miR-335-5p, hsa-miR-340-5p, hsa-miR-34a-5p, hsa-miR-362-3p, hsa-miR-423-3p, hsa-miR-423-5p, hsa-miR-519a-3p, hsa-miR-519b-3p, hsa-miR-519c-3p, hsa-miR-7-5p, hsa-miR-744-5p, hsa-miR-760, hsa-miR-93-5p, hsa-miR-98-5p

microRNA set: GO0048255 mrna stabilization
